autosomal recessive limb-girdle muscular dystrophy type 2K
Homo sapiens, Rat Genome Database disease ontology annotations

An autosomal recessive limb-girdle muscular dystrophy that has material basis in homozygous or compound heterozygous mutation in the gene encoding protein O-mannosyltransferase (POMT1).

Identifier: DOID:0110297
Synonyms: autosomal recessive limb-girdle muscular dystrophy 11; LGMD2K; LGMDR11; limb-girdle muscular dystrophy-dystroglycanopathy, type C1; limb-girdle muscular dystrophy-intellectual disability syndrome; limb-girdle muscular dystrophy, type 2K
Parent terms: is a autosomal recessive limb-girdle muscular dystrophy
Evidence codes: IAGP association of genotype and phenotype

Genes annotated directly (1):
- POMT1 (protein O-mannosyltransferase 1): IAGP from ClinVar; IAGP from OMIM; IAGP from ClinVar PMID:12369018; 15 more
